microRNA set: Aff3
Species: Mus musculus
Database: miEAA, TransmiR Transcription factors precursor

microRNAs (111):
- mmu-mir-291b
- mmu-mir-7687
- mmu-mir-7218
- mmu-mir-8093
- mmu-mir-6541
- mmu-mir-292a
- mmu-mir-7235
- mmu-mir-1945
- mmu-mir-6371
- mmu-mir-6993
- mmu-mir-6402
- mmu-mir-6351
- mmu-mir-3102
- mmu-mir-12191
- mmu-mir-709
- mmu-mir-7020
- mmu-mir-7028
- mmu-mir-26a-1
- mmu-mir-7054
- mmu-mir-302d
- mmu-mir-7005
- mmu-mir-6405
- mmu-mir-12197
- mmu-mir-7217
- mmu-mir-302a
- mmu-mir-760
- mmu-mir-101c
- mmu-mir-99b
- mmu-mir-294
- mmu-mir-7225
- mmu-mir-367
- mmu-mir-7069
- mmu-mir-692-3
- mmu-mir-6374
- mmu-mir-5621
- mmu-mir-7655
- mmu-mir-5620
- mmu-mir-3108
- mmu-mir-290b
- mmu-mir-295
- mmu-mir-706
- mmu-mir-5114
- mmu-mir-103-1
- mmu-mir-346
- mmu-mir-5104b
- mmu-mir-6948
- mmu-mir-6927
- mmu-mir-1955
- mmu-mir-302b
- mmu-mir-6971
- mmu-mir-3569
- mmu-mir-1951
- mmu-mir-5617
- mmu-mir-6910
- mmu-mir-5125
- mmu-mir-125a
- mmu-mir-7075
- mmu-mir-6947
- mmu-mir-702
- mmu-mir-698
- mmu-mir-7661
- mmu-mir-6970
- mmu-mir-7a-1
- mmu-let-7e
- mmu-mir-335
- mmu-mir-293
- mmu-mir-8098
- mmu-mir-32
- mmu-mir-146b
- mmu-mir-675
- mmu-mir-1958
- mmu-mir-8105
- mmu-mir-124-3
- mmu-mir-1983
- mmu-mir-30e
- mmu-mir-7046
- mmu-mir-1947
- mmu-mir-7237
- mmu-mir-935
- mmu-mir-30c-1
- mmu-mir-7073
- mmu-mir-6900
- mmu-mir-3063
- mmu-mir-28a
- mmu-mir-1938
- mmu-mir-6236
- mmu-mir-6960
- mmu-mir-707
- mmu-mir-6952
- mmu-mir-6979
- mmu-mir-7004
- mmu-mir-6907
- mmu-mir-292b
- mmu-mir-7059
- mmu-mir-1946b
- mmu-mir-5121
- mmu-mir-7024
- mmu-mir-5103
- mmu-mir-130a
- mmu-mir-6546
- mmu-mir-302c
- mmu-mir-7052
- mmu-mir-3064
- mmu-mir-7682
- mmu-mir-686
- mmu-mir-3099
- mmu-mir-290a
- mmu-mir-291a
- mmu-mir-6984
- mmu-mir-3068
- mmu-mir-695
